Organism: Xenopus tropicalis
Source: Gene Ontology annotations
Aspect: biological process
Evidence codes: IBA biological aspect of ancestor; IEA electronic annotation; ISS sequence or structural similarity

Genes annotated directly (1):
- lamtor1 (late endosomal/lysosomal adaptor, MAPK and MTOR activator 1): acts upstream of or within, IEA; ISS | involved in, IBA

Further genes annotated to more specific terms (2):
- LOC116408860
- popdc1 (popeye domain cAMP effector 1)

GO term: regulation of receptor recycling
Any process that modulates the frequency, rate, or extent of receptor recycling.
Identifier: GO:0001919
Parent terms: is a regulation of signaling; is a regulation of macromolecule metabolic process
Regulates: regulates receptor recycling
Child terms with annotated genes: negative regulation of receptor recycling (1); positive regulation of receptor recycling (1)
